molybdopterin adenylyltransferase activity
Caenorhabditis elegans, Gene Ontology annotations

Catalysis of the reaction ATP + molybdopterin = diphosphate + adenylyl-molybdopterin.

Identifier: GO:0061598
Parent terms: is a adenylyltransferase activity
Aspect: molecular function
Evidence codes: IBA biological aspect of ancestor; IEA electronic annotation

Genes annotated directly (3):
- moc-2 (molybdopterin molybdotransferase): enables, IBA
- lin-46 (MoeA N-terminal and linker domain-containing protein): enables, IEA
- moc-1 (MoaB/Mog domain-containing protein): enables, IEA
